# IRF6 (interferon regulatory factor 6)

Organism: Homo sapiens
Source: ChEA3 tissue library, all tissues
Content: genes co-expressed with the factor in samples of this tissue

Co-expressed genes (300):
SERPINB5, KRT17, GJB3, PERP, GJB5, KRT5, SFN, CDH3, GPR87, SDC1, ADGRF4, TRIM29, DSG3, COL17A1, TP63, LAD1, KRT6A, S100A14, DSP, LAMB3, LAMC2, TACSTD2, KRT14, LAMA3, TNS4,
JUP, CLCA2, KRT6B, FERMT1, PNLIPRP3, FGFBP1, DSC3, PKP3, ANXA8, PTHLH, SERINC2, NECTIN1, KRT75, PKP1, ANXA8L1, C1orf116, GALNT3, ALS2CL, FXYD3, ESRP1, CDH1, DSC2, GJB2, ITGB6, IL20RB,
KLF5, KLK5, GJB4, FAT2, SPINT1, CBLC, IFFO2, KRT16, EHF, CNOT12, RAB25, CLDN1, SACK1H, TINAGL1, CWH43, KRT15, DUOXA1, ARHGEF5, NHSL3, F11R, DSG2, F3, BAIAP2L1, PLCH2, BNC1,
ITGB4, SEMA3F, MYO1B, CTNND1, MYO5B, KCTD11, HAS3, CDS1, SACK1B, AQP3, MICALL1, ITGA6, IVL, PPL, ST14, GRHL2, CERS3, LYPD3, CALML3, GRHL3, ELMO3, NDRG1, CDC42BPG, HR, KIAA1671,
SDC4, LIMA1, IGFL3, C22orf23, LSR, ABCA12, CELSR1, PROM2, ITPKC, FLNB, TFCP2L1, RIPK4, SACK1G, CAPN1, CLDN7, SCNN1A, PPP1R13L, TMBIM1, ITGA2, AREG, JAG2, FZD6, KLK7, MMP10, ESRP2,
COL7A1, NECTIN4, MST1R, EPS8L2, PTPRF, CLDN4, CEP170B, SERPINB13, CLTB, IRX4, ELF3, RHOD, CAST, PRSS8, PTPRK, AHNAK2, SOX15, DUSP7, PRSS22, ALOXE3, KRT17P2, CPA4, GIPC1, ADAM15, TGFA,
PLEK2, HES2, ARHGEF34P, MPZL2, ITGA3, CRYBG2, BICDL2, DMKN, S100A16, CSTA, FBLIM1, CRYBG1, TSPAN1, SLC20A2, MAL2, CAPNS2, KRT7, MYO1D, SEC14L2, MICAL2, DDR1, ALDH1A3, LRP11, LGALS7, CD9,
TGM1, ZDHHC5, FAM110C, SEMA4B, ARTN, ARHGEF37, FHIP1A, ZNF750, NET1, EPN3, ITPR3, SGMS2, TNFRSF21, ATP2C2, EVPL, PGLYRP4, SBSN, POF1B, SLC9A1, EPS8L1, AP1M2, S100A2, MYH14, ST6GALNAC2, KRT16P3,
B3GNT3, CGN, STK24, PGLYRP3, PTGFRN, SNX33, KRT19, TMEM63B, EPB41L4B, SPINT2, PRR15, DUOX1, SLC44A4, TMC4, RAET1G, CD109, PLXNB2, KRT6C, CMTM4, LIMK2, KLK10, CDC50B, INAVA, SHC1, EPPK1,
CDCP1, WFDC2, MFSD6, PCDH1, EPGN, NFE2L1, MINK1, ARHGEF16, SH3RF2, TJP2, SDCBP2, S100A11, ACTN4, RARG, SSH3, SDR16C5, EZR, C1orf74, GJB6, TMEM54, TJP3, SERPINB12, FOXN1, NIPAL1, SMURF1,
SPRR1B, LGALS7B, CKMT1A, HACD2, CTNNA1, CH507-42P11.8, SCNN1B, HSPB1, SLK, SH2D5, VDR, SOWAHB, USP43, KIAA1217, PTPN3, B4GALNT3, EFNB1, LY6D, SH3PXD2A, MISP, CYB561, C6orf132, BAIAP2, MALL, CAPN2,
MDFI, JAG1, MAP3K6, A2ML1, LPAR3, FDCSP, PATJ, PLA2G4F, PLEKHS1, CXCL17, DAB2IP, KLHDC7B, RTKN, C19orf33, CCDC6, WNT9A, LRRC8A, ANXA3, SOWAHC, SERPINB7, SCEL, CD164L2, DCBLD1, EPHA2, EPCAM
